Transcription factor: AFF4 (ALF transcription elongation factor 4) (part 4 of 4)
Species: Homo sapiens
Database: TFLink, small- and large-scale evidence

Targets, continued:
DUSP12, ALG13, PMEPA1, PRRT2, CSNK2A2, UPK3BL1, FGF9, BAG1, SYCE1L, MYRIP, HSPB8, DUSP13B, SH3D19, KCNK15, AKAP8, PPRC1, TMEM164, BMP3, AVPR2, TRIM29, RITA1, ANAPC13, MATR3, VPS50, ZNRF3,
MAN1C1, PHF13, UPF1, MAP1LC3A, HYOU1, TRIQK, CNKSR2, ANGPTL4, FAM217B, IMMP2L, ARHGEF10L, BORCS7, SPCS3, PAFAH1B3, ARL13B, SCML1, GOLGA3, ABHD14A, RPUSD3, LIMS1, NOP56, PGGHG, MRTFA, NDUFA1, CNN2,
ZDHHC17, BATF2, KCNIP3, SMURF2, AGO4, IQCC, CHPF, RAB6B, MMP24OS, AIDA, ACOT2, VWA3B, ERN1, MED4, KLRC1, ALOXE3, XPO5, APLP2, SPATA2L, IL21, INMT-MINDY4, DYNLT3, RBM11, TRAJ22, LAG3,
ABCB9, TASOR, SLIRP, B9D2, CAMSAP1, JAK1, FAAP20, GNAS, GADD45B, RBM25, TRAJ49, CCM2L, ZNF3, FLCN, SCO1, PKN2, ARHGAP11B, LYPD5, KCNH2, ZBTB49, STK11IP, SLC25A25, CBX8, SUN1, C15orf40,
RAB11B, ACTR10, LIG3, FAM151B, CCDC124, ARMC7, HAP1, NR1D2, THRA, PNKD, GLB1L3, PRKCG, ITIH4, C19orf12, VARS2, SLC47A2, TRPM3, CCNE1, TRAF3IP3, GRB10, LDHD, PPFIA1, UQCRQ, NPLOC4, TRIM14,
NF2, HMBOX1, ZNF497, SPOP, SACK1F, EMID1, HOGA1, FAM227B, MOG, CHST5, FKTN, PDSS1, PRMT9, EEF1AKMT3, NEDD8, SZT2, TNFSF14, FARSB, EHD3, WNT7A, INTU, SFT2D3, PIK3R5, KRR1, BCL11A,
MOB3C, SPIN4, RPL9, FUT7, COPS8, RING1, FARP2, RPL35, MTARC2, ERICH6, CEACAM5, SPMAP2L, SPSB3, ISG20L2, SMARCE1, VILL, EPN2, RNF5, SLC35H1, FAR2, CDH5, TTK, REEP6, TMEFF1, OAZ2,
QTRT2, ADAMTSL3, WNT9B, SNRPF, CAPRIN2, PPIL4, CCDC86, ASPDH, KLHL17, HSP90AA1, CRYBA2, MED29, EXOSC7, POGLUT3, FBXO38, DCBLD1, PLIN3, PLEKHG1, SCUBE2, DIAPH2, AK5, HYKK, ZPR1, B9D1, ZNF185,
SHISAL2B, CXCL12, ULK1, PRPF19, ATP5MG, MRGBP, MRPL4, ARMH4, WNT7B, SLC25A1, ACOT11, ALAD, VWA7, TMEM123, IL10RB, PTK2, SAYSD1, DDX21, RIMKLB, RPF2, APLF, NOTO, FUT8, ATG13, FGF3,
CNOT7, ZNF721, SLC2A4RG, EBF1, PLEKHG2, MID2, TNS1, SYNDIG1, EXTL2, PANK4, GJC1, EMG1, ARL6IP1, KDM6A, TXNDC9, TTYH1, MREG, USP34, ATOH1, ADM, SF3A2, KIF6, PFN3, RPS24, ZNF221,
LARS2, CSNK1G1, RBFOX2, CLP1, NHP2, HAGHL, RNF20, KRT222, PTPN18, FBXL9P, B4GALT1, ACAD9, CAAP1, TANGO6, NATD1, SERPINE2, PIGL, NUMA1, CACNA2D3, USP9X, TMEM223, DENND4B, STAU1, TMEM176B, PITPNB,
OR51D1, TRIM4, ZNF664, RASSF5, ZNF837, LAMB1, BNIP2, BRPF1, ITPRIP, B3GALT4, MNMIP1, BMPR1B, NUP54, TAFA3, ADGRF1, UNC45A, TJP3, FILIP1L, PXK, BEST3, PABPC1, ST6GALNAC4, ATAD3C, ATP1B3, SLC6A15,
CFDP1, NUP205, IFNAR2, ATP10D, TTLL4, SETD2, MAPK8IP1, ANXA11, NT5C2, MMEL1, CAMKV, SPAG16, SPG7, ZNF280B, TOR1AIP1, HAT1, ARHGAP24, SMPD2, SPATA2, TSPEAR, RBM15, FAM135B, ZNF561, ATRX, NOXA1,
SEMA4D, COMMD10, PRDM1, BICDL1, FDFT1, CASP7, RAP1GAP2, LATS2, SARM1, GALNT12, SRSF8, CCDC87, PARL, SPTBN2, EPHB4, NUDT6, COLEC12, GDI1, TEDC1, HJURP, ACAN, STMND1, MEX3D, BSDC1, ADAM22,
CHST12, GNAI2, CACFD1, RBM7, BAX, KLHL26, SMIM30, RBFA, HGSNAT, MYL9, CMC2, TSPAN4, MRPL52, AKT3, BICD1, PLEK2, FDX1, TRIB2, NDE1, RSRC1, WASF2, ANKRD24, C6orf118, N4BP2L2, TRAK1,
SERHL2, SDF2, CAMK2N2, PLEKHG4, WHR1, HTATSF1, ZNF181, DGCR2, BAHD1, FAF1, NSRP1, IFI30, VDR, KLF11, HEATR5B, ERI2, STK38L, GSE1, KLRC2, MAF, GPX1, ERFE, TMEM201, PGAP1, MTERF2,
TRGJP2, AP3B2, ARHGEF33, THEM4, TTYH2, RAI1, RNF130, RBBP7, SCARF2, HNRNPR, MAFK, VAV3, MUC2, ELANE, MRPL21, FGD3, METTL17, TTBK1, ANO6, ZNF609, ACTR1B, AXL, OVCA2, TCP11L1, ANO7,
GRIK3, LENEP, CXXC4, GBP3, EPPK1, NDUFC2, SPMIP8, LNX2, TMBIM6, ENDOV, RASSF9, MME, MARVELD3, ICOS, SUCO, CPSF7, ADAMTS6, AGBL3, PTCD1, PTPN22, CTXN1, ROR1, FGF21, DBT, SPG11,
SSPN, ZNF714, NDUFA5, BLVRB, TRAJ24, METTL1, ADGRA2, MSN, CRTC2, POC1A, NFATC1, PEDS1, NAP1L2, DET1, ACADM, LIG1, ITGA7, CACTIN, TTF2, DCAF10, PMVK, NTN3, NSMF, SLC75A1, FKBP5,
RNF111, DARS1, FIP1L1, MAPK3, PTGR3, ZNF768, BNC1, MTARC1, LHB, TAX1BP1, FOS, CEP41, HINT1, PAMR1, CWC22, RAB19, NMB, SPSB4, CALU, STX6, TUBGCP3, IGBP1, C1orf122, TOM1L1, NARS1,
FZD9, ATP11A, TOP2B, PCOLCE2, XPO6, ONECUT1, PEG10, RBX1, FBXL12, RNF213, MEGF6, KIF23, H2AZ2, TUBGCP5, DZANK1, TIMP3, TMEM9, BBS9, GREB1, STC2, XK, SLC26A11, RPS10-NUDT3, CENATAC, TP53INP2,
NR1H3, GNB1, RNF141, LYPLAL1, USP14, NAA35, C1orf174, IKZF3, NKIRAS2, WDR74, SH3BGRL3, GNG2, DAXX, DCTPP1, SFXN2, SPECC1, CFAP141, COPS6, IFNAR1, PCDH9, GMPPB, TEX13D, MARS2, CD164, ARFRP1,
ESF1, PUS1, TJAP1, FN1, EIF2B3, PSMC3IP, BRD8, SLC52A2, DCBLD2, MTHFD2, PPM1J, PPIE, ELAVL1, DBF4B, NEK1, WFDC3, AFG1L, PECAM1, FOSL2, PLAAT4, PRKCA, FLRT3, NRG1, MAP1LC3B, UIMC1,
ACSS3, CHUK, PCSK9, SMCO1, VEPH1, CNTRL, HOXB5, HIVEP2, ARL2-SNX15, ATP5F1D, GDNF, GOLPH3, MMP11, NBPF3, FOXC2, C1R, PRADC1, PSME4, UBE2F, CRMP1, TMEM50B, ZNF343, TM2D1, ZBED5, WDR89,
NADK2, ZNF222, MRPL55, UBN2, C1QTNF2, CNTFR, LIN9, RBMS1, NUMBL, PHF5A, PGBD2, TUBA4A, ITGA11, PDLIM1, TSFM, CHST15, SYCN, MCM6, RNF186, TMIE, PEX14, MBD3L1, MAPK1IP1L, ZNF573, STT3B,
GALNT18, PPFIBP1, ELF4, LRRC10B, CD38, CYB5R5, LYPD3, TMED7, GRPEL2, PPP1R14B, ESPL1, HBS1L, MAPRE3, FAM120A, PDLIM2, NECAP2, CCDC80, TRAJ10, NKX2-1, VGLL3, SHBG, TNFRSF10D, IDH1, CEP20, DVL2,
FBXO36, HPS5, PSME2, TMEM87A, ANKRD12, CDKN2D, CYSTM1, PDP1, RTKN2, TENM2, DPYSL2, SLX4IP, LBR, SPINT1, ST6GAL1, MROH5, SLAIN1, RFC5, ZNF491, FBXL4, EYA4, MRNIP, HOOK1, ZNF771, C8orf74,
FOXL2NB, CD81, HDAC11, GDI2, MAP2K4, WDR59, SFXN5, SEC24B, ME2, PLA2G6, CFAP20, DCLK1, PTTG1, PLEKHA1, F2RL3, WAC, SLC25A52, MAPK6, PINK1, DENND10, SCD, KREMEN1, TRAIP, SFT2D2, DMC1,
TBC1D25, IFI16, ERBB3, TRAV10, LRP4, KCNE5, GRXCR2, LRRC28, EIF2S1, BSX, SENP7, EXOC7, ACACB, CHRNB1, YIPF7, ISM1, SLBP, UNC80, UROS, TAF2, MAP2K7, CLSPN, ITGB7, UBA3, ERP29,
MED9, B4GALT4, ETNPPL, ELMOD2, ST6GALNAC6, PET117, BCAP31, ZNF234, HOXC10, RAB34, ARAP1, DMRTA1, ZNF839, SETD6, BBS4, SEPTIN10, CCDC107, PNMA1, OR2L3, PLXNC1, DNAJA3, UBE2C, RAB33B, TMPPE, HSPE1-MOB4,
RARS1, TMEM135, SELENOS, SMAD2, TIGD6, RPL3, RSL24D1, SYNE2, SDAD1, IFNG, RNF217, ZNF528, PCMTD1, SRSF10, RPS12, PRDX6, ATP6V1G2, OGG1, SHLD3, ZKSCAN2, CBX1, FOXC1, NEGR1, ZNF304, RNPS1,
ZDHHC16, GSTM2, ATG4D, GNAI3, B3GNT9, MTA2, PNN, CCDC57, KLF10, SLC38A10, MAFG, ITM2B, HOXD9, C19orf44, ZNF207, TSPAN11, NUP153, ADAMTSL4, B3GNT3, ZDHHC1, TRMT10C, FGD2, B3GALNT2, PIK3R1, ZNG1A,
ERVK3-1, ARPC4-TTLL3, FADS1, TC2N, VAT1, FAM221A, ZNF516, PLPBP, MRPS12, NIPSNAP3B, RBCK1, COMMD4, ETF1, FBXO45, BOLL, ZNF628, ANKHD1-EIF4EBP3, IPMK, FAM184B, HOXA2, YEATS4, RBL1, NPR1, SIAE, DDX50,
MYH9, COG8, GNG10, SNW1, CPLX1, TBC1D4, MRPL22, PGAM5, CLDN12, CABLES2, ZSCAN22, MAP3K9, MX2, ZNF524, SPRED3, HIBADH, ABCB1, SULT2B1, PCDHGC3, RAB11FIP4, DNAI4, IGF2BP1, TPCN2, C2CD2, CALM1,
BEND6, NT5DC2, TTC39A, RTN4RL1, SPAAR, STOX2, TACR2, SHQ1, SIRT2, SH3BP4, RBKS, TFAM, PHF21B, EGLN2, WASHC2A, SCRN1, BSN, LRCH4, ARHGAP27, THUMPD2, TRPM1, ANKRD28, ADM2, PLCD3, UQCRB,
POLR1H, ZNF684, GPRASP2, ESPN, METTL27, E2F1, ARPC2, POFUT4, CNPY2, UTP15, SCN2A, ZNF549, USP20, TIGD2, KIF1A, HIVEP1, PCBD1, SLA2, KLHDC9, WDR81, ADA, FOXJ2, HNRNPC, BMP1, CENPBD1P,
ZNF576, HNRNPUL2, NAV2, KCTD6, ATG10, PITX1, TRAJ20, FZD8, UBXN4, PPP1R10, TXNRD2, TRABD2A, MRPS27, NIBAN3, COL13A1, KCNB1, CTR9, GRK2, LIN7C, CEMP1, YBX1, NPAS2, PPIL3, BRPF3, SUCLA2,
FAM216A, RAB8B, TULP2, LINGO1, NPAS1, ATG5, PPP2R5E, C5orf34, NTNG2, SNRNP35, DNAJC4, PPP2R2A, VWDE, BIK, SHROOM3, NRAS, TAF4B, MIMS1, CRAT, DYNC1I2, SIPA1L3, MAPK15, ZC3HAV1L, YEATS2, C19orf81,
IRAK4, IRAK1, BIRC7, PLLP, HAO2, FAHD2A, BRICD5, ARCN1, CCN5, HOXC13, TFAP2A, GALNT2, AGAP3, CTLA4, CFAP61, EIF4G1, ZNF530, MTFR1L, ARHGAP17, IGHMBP2, FBXO4, FST, RAN, OSTM1, DDX10,
NOL7, ATAD3A, LDLR, SLC27A1, C2orf81, REXO1, TMEM200B, TRABD2B, HNRNPA2B1, MCOLN1, NLN, TRIM65, RBAK-RBAKDN, AARSD1, ORAI2, TMEM187, ZNF354C, PLA2G1B, GLCCI1, RFLNA, C11orf65, GON4L, ARL4D, TTC31, VPS37B,
IDE, GPR160, TPRA1, TBC1D22B, C2orf76, LAMP3, CA12, BICD2, U2AF2, SOWAHC, TBC1D10B, CCN2, BCAT1, NES, AVPR1A, LSM11, RAB3B, SSBP2, NECTIN2, LTA4H, CAPN7, NOB1, MPP2, USO1, PPM1B,
PARP1, PMM1, DLX4, PIGS, ABCD2, FIGN, JKAMP, CTDSPL, GARIN4, PRSS48, PRSS51, TMEM82, ENTPD8, ZBTB14, BRME1, RPP14, SLC12A7, ADGRA3, CMBL, EFR3A, GPN1, OSBPL9, TACC3, MRPL53, AKR1B10,
TMSB15A, BIN2, PPP2R2C, GRIFIN, GALNT1, DCAF16, RANGRF, TATDN1, KCTD8, GNG12, AIFM1, SYMPK, TRIM25, MED19, CCND1, USP6NL, MAFB, MISO1, FICD, CRTC1, ACADVL, TRAF1, COMMD2, FAM237B, F8,
ETV1, ASIC2, HECA, CHMP1B, AP1B1, HOXB8, PHB1, HERPUD2, DMAC2, TSTD1, EPN1, AATF, SWSAP1, C1QTNF6, ALG11, TCEAL8, CTSH, HMGCLL1, DNTTIP2, STEAP2, OLIG1, ST3GAL1, QARS1, CDIP1, PHF14,
SEC23B, SLC6A9, SUB1, KGD4, UGDH, SMC1B, HHEX, STX3, MBD1, NUDT21, DTNBP1, CEP85L, PARP2, CD72, ARHGAP23, GTF2IRD2B, RNF138, TAF10, ZNF445, TNFAIP3, FXYD7, OLFML2B, CCNI2, GRM8, PFKFB3,
IQSEC1, STAT3, ZBTB37, S1PR3, CNNM4, EPSTI1, TMEM235, ELL3, INTS3, PCGF6, CYBRD1, THBS3, PARP9, BARHL1, MIER3, DHX16, WDR13, PBX3, SLC38A9, SAP30L, ZFYVE26, POLR1A, PPP2CB, MAPKAPK5, PRKCD,
TPBG, TAPBPL, LXN, H2AP, AMIGO3, NEDD1, RPL36, IL17REL, HTR5A, PPP1R12A, DCLRE1C, MSH5, ABCG1, DUSP28, KCNC1, DGKQ, CTNNAL1, TOMM20, KATNA1, SMIM10L2A, ZC3H14, TMEM208, METTL22, TMEM39B, SOX11,
CDCP2, BPGM, SLC6A11, MTX1, FADS6, ITPRIPL1, ZNF92, CDKL1, ACVR1C, GAS7, CCDC150, KRT86, TIMM13, UNC119, PIK3CA, PPIG, DAAM2, ELAPOR1, FZD7, PPP4C, CIMAP2, COX4I2, CNN1, TCTA, COQ10B,
LRRC27, HACD1, CAPN15, VEZT, FTO, BNC2, CMTM7, RPRD1B, SCAMP2, GCAT, GRIN3B, FBXL2, SLC39A3, C8orf88, RRP8, GRB14, SDK2, RPL39L, TRIM7, USP28, NCOA2, RPAP2, ARHGAP1, FAM149B1, HBQ1,
GTPBP10, NSD3, ELF2, UBE2J2, CILP2, NT5DC1, SULF2, SEC24A, DUSP4, KANK4, TMEM210, IL10RA, NWD1, LIAS, FGF20, VSIG8, CRADD, CRACDL, PGM2L1, ENO1, SLC25A12, EPS15, PMPCB, ZDHHC21, ATXN7L1,
COBLL1, TCIM, OSBPL7, RNF26, IL1R1, TMSB15B, THAP2, LACC1, VSIG10L, DIS3L2, MAPK9, PLPP1, CASP2, ID3, RNF11, RAB18, IBTK, RALGPS2, ANKRD36B, TYW3, NBPF19, MGST2, MC1R, NKIRAS1, PLPPR1,
BBS5, DLX1, ADGRV1, FZD5, C11orf86, GATC, FHL1, FRA10AC1, NR3C1, MRAS, RNF166, TMEM216, PTPRA, PIK3C2A, TCFL5, RB1CC1, CRLF3, ACTG1, TERF1, AKAP8L, HPRT1, OXNAD1, TRAPPC6A, EPS8, ASTE1,
ASXL2, ZNF687, KANSL2, C17orf100, DIPK2A, GTF2H4, GGT7, ITIH5, NR3C2, SYDE2, GARIN5A, TSHZ1, SLC50A1, LMAN2L, ACYP2, PASK, USPL1, SCYL2, DHRS11, PHAX, RAB11FIP5, FKBP4, MLF1, NCAPH2, PHLDA1,
ARPC4, CCDC178, RIMS3, ZNF526, C11orf68, MOV10L1, POLDIP3, SKI, CHML, PREB, ATG101, PHF6, COX11, AGPAT5, HNRNPD, LBX2, TBC1D8B, ASMTL, RNF224, TRAPPC3, SNX16, FEM1A, KIF9, XPO7, LARP1B,
ADISSP, SNRNP200, PAQR8, ETNK2, KMO, SNAP91, COX20, HUWE1, BEAN1, PSEN2, PRUNE1, DDX60, PPM1A, RNFT2, MIEF2, GNPAT, MYO1E, THSD1, NCOA6, HRH1, TTC39C, SPA17, CDC42, MTPAP, MLH3,
SRSF11, ARK2C, SEC61A1, CMPK1, ABHD4, PLAGL1, SNTA1, DNAJC28, SRBD1, MRE11, BRI3BP, SRRM5, KLRD1, TMEM176A, DMRTA2, CFAP20DC, CD248, EIF3L, ACBD5, MAP3K20, C22orf23, ERAL1, NPAS3, XRN1, TET1,
FEZ2, ZNRD2, SPRING, DUT, ZGRF1, NTAN1, RBMX, TRIM56, APOC4, SLC26A4, LIAT1, FAM240C, HDAC7, SETDB2, NBPF11, CASTOR1, RGS1, COLEC11, CALHM3, GBF1, DROSHA, NSA2, CDKN3, CDC14B, MED1,
METTL16, STAU2, MEPCE, PGRMC1, EXTL3, FARSA, MARK3, DYNC1LI1, PIP5K1B, DNAJC3, SLC25A3, ABTB1, SPC25, RPS6, FBXL8, CSPG5, DAPK1, STARD10, UBE2E2, SNAPIN, CCNB2, PRELID3A, MEOX1, PYM1, FNIP1,
ECHDC2, PRSS45P, PATZ1, SHARPIN, TBPL1, ALKBH4, LHCGR, IFITM1, ITGA9, TAF6L, ANKRD7, TTC1, ZNF416, PRRC2A, NCSTN, SLC6A12, ZNF852, LSS, RPS26, PDAP1, RRAGA, SCAMP3, TRAJ26, ASB13, HMGN4,
ADIRF, FREM2, PRR3, DOT1L, ZNF281, SUSD5, GALC, GRAMD2A, INSM1, LOC441493, BCO1, SAMD8, NTHL1, ABHD2, BCL2L12, SLC7A2, MGAT4B, LAS1L, THOC7, P4HA3, HTRA1, ARL5B, RBM43, PRKAA2, EPC2,
CHMP2A, GFUS, GULP1, CA4, MPPED1, TSR2, MED30, SELENOT, NUP98, RLIG1, RPS9, TBC1D17, UQCC3, AMOT, CHRNE, USF2, CARHSP1, NDUFA3, PAFAH1B1, TSPO, SHPRH, TFR2, FGF7, UBE3C, PACSIN1,
PARP4, P2RY6, ARPIN-AP3S2, CRYL1, INTS10, ADI1, MAN2A1, CNPY1, GPHRB, TMEM198, ZDBF2, CNPY3, H2BC5, SLURP2, EIF2B2, DNAJB14, KIF4A, NOG, EIF4E3, ANGEL2, MRPL48, SEPTIN5, GPR21, XAB2, MIEN1,
TMEM184A, MFN2, AKIRIN1, RMND5B, RNASEH2C, TIMM10B, MYO5A, YWHAB, SUV39H1, PITX3, PDCD2L, MGAT5B, CCPG1, NOP58, L1CAM, PTOV1, CDCA8, CALCOCO2, RBMS2, RTEL1, IL17RB, QTGAL, PLK2, FYB2, ZNF527,
HNRNPUL1, FAM135A, ZNHIT6, CENPI, EVC, ABCA3, JAG2, BBX, FAM89A, STS, ANAPC11, TAGLN3, MAGOHB, SP3, HSPA4, GNB1L, EDIL3, ART4, NICN1, AGTRAP, TNFAIP1, LRPPRC, NRGN, RC3H2, INO80B,
SDC2, PRR14L, ATG2B, SPTBN4, APEX2, AUP1, UBE2T, RPL26L1, ZNF337, TRAJ54, GSTA4, SRCIN1, CSGALNACT2, GLIS3, TTC9B, PROKR1, DNAJA2, TBX6, CENPE, ONECUT2, FSD1, P2RX4, DBNDD1, TLN2, WDR26,
ATP6V0A2, BRF2, CLSTN2, GEMIN2, MGST1, LAGE3, ANXA6, LSR, SNX12, PLK5, FASTKD3, ZNF283, ZGPAT, RBM4B, TNFRSF6B, ADAD1, UBL4A, CTBP2, TMSB4X, ZNF225, ZNF41, AASDH, TEKTIP1, CFL2, QSOX2,
YWHAZ, POLR2J3, MAGIX, MT-CO3, B4GAT1, ZNF571, CNTNAP2, ZNF619, CWC27, LOXL3, H1-7, NDUFA2, ADSS1, NUDT11, YIPF5, CLN3, RTRAF, ATP11C, STK32C, ZC3H4, CRYZL1, ZBTB39, ARHGEF1, CD2, ARHGEF4,
HLX, TRAJ14, PAN2, PTGFRN, LRRC49, ALKBH5, C6orf47, ENAH, SHROOM1, MSRB3, ERCC6L, CCDC63, SLC35C1, FOXRED2, LYPLA1, TMEM121, STARD13, CLIC3, RHCG, TCIRG1, ECSIT, DNAAF10, SYT16, PRKCZ, MFAP4,
NEDD8-MDP1, UBOX5, SLIRP-OT1, ACACA, MEI1, FAM204A, FLT3LG, PRCC, HSD11B1, OCC1, GMPPA, LEMD1, HTATIP2, ZNF629, NYAP1, PDCD6IP, DUS3L, ZCWPW1, STAT2, STK38, SOD1, PTCHD1, NEU2, AGPAT3, GLI1,
NUDT8, SLAMF6, STXBP6, TMEM128, GAL3ST2, PHRF1, NACC1, GALNT10, TMEM67, TMEM11, CTIF, DIO2, ARHGEF28, PLEKHG4B, STAT1, NUB1, C1GALT1, PCK1, TBC1D31, RBM12, DCAF8, UBE2L3, ORMDL1, SMPDL3B, DTX3,
PRPF4, SKP2, RASA2, XKR7, MBIP, DTYMK, CHST3, PRPF31, ARMC9, WDR86, GNAQ, HMGB3, CANT1, A2M, VTCN1, CD151, UNC5B, RMI1, FAM219A, RXRA, MARCHF3, TOM1L2, CDC7, PSMA7, SBK2,
MT-ND2, ATP5PF, TUT4, TPRN, CSE1L, RUNX1T1, SELL, ARHGAP42, ADAMTSL1, PPME1, UCHL3, BTF3L4, IER5, LSM8, MCTS1, CDH2, UBE3D, GTF2A2, ALDH3B1, SGF29, GSPT1, GGPS1, CWC15, CLEC2L, GPSM2,
ADAMTS17, ARPC5, RIN1, HMBS, CBLC, MRM3, ALKBH1, GMDS, GDE1, ZBED4, C16orf86, TTC14, ALG5, WASHC2C, GNPTG, CFAP73, BABAM1, FAM120AOS, RTCB, ASF1B, G2E3, ZNF321P, SPATA4, ACTN3, FAM9B,
NFXL1, PTPRM, ANK3, TEAD4, ZNF275, MSTO1, ITGB3BP, LTBP4, MTUS1, CC2D1B, CLINT1, CERS4, CDCA7L, NTF4, ZFYVE9, RNF122, LRRC8D, BCL2L1, TMEM132E, NPHP3, PPIC, TXNDC16, GGA2, NEK4, ZNF189,
UBA1, DHX34, RALB, CHMP4A, RPL38, IFT46, FBXO31, SLC35A4, EME2, ACTN1, SPPL2A, COPS2, PRDM8, PDXDC1, SLC35B3, SLC25A38, ENPP1, GPATCH8, DNASE1, TCEANC2, RTTN, TGFB1, NAPRT, ZNF678, FLNB,
FAM131A, TEDC2, CIRSR, PLA1A, AIF1L, COL24A1, MGAT4A, ZNF569, ZNF517, IFI27L1, NAT14, KIF2A, CLASP1, GPR19, RGS9, G0S2, SLC16A3, POLL, NCBP3, CCDC88C, CCAR2, KRT15, C1orf159, IQSEC2, MIF4GD,
UPK1A, ACP3, BOD1, SLC35G2, GPLD1, ELAPOR2, METTL26, RGL1, PI4K2B, ABCB10, MORN1, LGALSL, MDN1, UCP2, TPI1, VBP1, BLTP3B, NCOA5, S100A2, RTN4R, CNTNAP1, SKIC2, NDFIP2, SLC24A1, UNC13B,
TRAJ47, ODAD3, TSPAN33, CACNG4, SPPL3, EIF5, NAA80, MTMR10, TNFRSF12A, FGF22, MUC3A, SYNGR1, CRYGC, OBI1, IL18, OSTF1, PHYHD1, CCDC83, H2AC7, AFF2, SPTB, SACM1L, PSMF1, TRPV4, PDLIM7,
DAAM1, EVI2B, INO80E, ANXA1, ECHDC3, CNDP2, PPP2R5D, VCF2, MSL1, MALSU1, ZNF462, ZC3H10, ERH, BLZF1, GIPR, PUDP, ADAMTS20, DHRS2, NBEA, RAI14, ARHGAP30, COXFA4L2, GSTZ1, TIMM23B, BMP6,
SH3GLB2, CWF19L1, PTMA, OCIAD1, ZNF358, SPDL1, CROCC2, TPK1, BCL9L, ACSF3, C1S, TMLHE, AQP11, AKIP1, TMEM141, GAS2L1, WNT10A, DNAI7, SLC34A1, ATRN, GPR63, FAM199X, RNF32, MCOLN2, ZNF260,
ALKBH3, HOXA5, MT-CO1, UBR3, SNRNP40, CTNNB1, ATP7A, FFAR4, HSPA9, SLC30A9, XBP1, FBXL7, TICAM2, SYP, MBLAC2, SH3BP1, EIF4A2, FAM171A1, DAPK2, NCAPD2, CNN3, ATP1B2, KPNB1, RNASEK-C17orf49, AMHR2,
MFNG, KIF5C, TTC12, TMEM74B, CACNA1A, ERI3, ATP2C1, SCARB2, IFI35, ADARB2, MTMR11, LAMTOR5, ZZEF1, FASTKD1, DST, SEMA6C, ZC3H11D, DIP2A, PGM2, CCND2, KIFBP, ASCC2, PPIL1, MRPL51, EXOSC10,
USP3, MGAT4C, GPI, SH3BGRL, SARS2, SH3BGR, ARFGEF3, ASCL1, TRAJ35, DSC3, APH1B, CD36, SLC25A19, RIPK4, ASAP3, CEACAM8, GNAT2, TMEM107, TMEM175, KRT23, RSRC2, ACP6, ZMYM1, EFHD2, NACC2,
JSRP1, FBXW5, MTCP1, GPR158, THOP1, TRIM41, KLF3, KIF5A, RIT1, RPF1, TRAJ6, CA13, SPATS2L, CEP170, EXO5, DLEC1, STMP1, SLF1, NFS1, ABCB6, LONRF3, ZCCHC8, RFFL, CRHR2, MKS1,
ORC2, RAD18, TNFRSF13C, PHTF1, TBC1D9B, KAT7, ZSCAN30, POP1, GAA, NUP210, CLCN4, SLC25A11, CUL1, PXMP4, AHDC1, GRHL1, INPP5K, IZUMO4, NANOS1, CLEC7A, MXRA8, CFAP276, ODR4, CCDC27, PI4K2A,
HSPB6, DYRK3, ALOX5AP, HOXB6, TEX9, OSR2, NHERF1, LZTS3, ACAA2, PFKFB2, UNC5C, ZFP28, TMEM105, FBXO28, ASPSCR1, CNOT1, CCDC88A, CCDC85C, MN1, EFTUD2, URM1, MKX, TEX261, USE1, GIPC1,
AQP3, COQ3, DDX55, RECQL, SELPLG, CHST10, CNP, SCAF1, RAB2B, KHDRBS3, PEX13, TP73, UPF3A, SCRN3, SH3TC1, AMACR, DNMT3A, ZIC2, TCERG1, EVL, ASB3, TNFRSF10B, GNL3, CSPG4, HOXC12,
EXOSC4, ABCC9, UBXN7, CNTNAP5, AMFR, GINS2, AOX1, BLVRA, PSMA4, GK5, ITGA1, HSD3B7, DTX4, GPHRA, MFAP2, FGFR2, ASIC3, ASH1L, CLEC3B, ITGB2, UTRN, TEX264, POLR1G, VAPB, MXRA7,
ELF3, KIAA0232, DCST1, CCDC78, PHB2, SLC6A17, NETO2, FBXO11, GYPC, AKT1, ZNHIT1, GTF3C2, ZNF784, MTURN, TMEM132B, ATOX1, TMEM42, NUDT4B, FER, KRABD3, LRRC57, IFI44, MCCC2, GLE1, TBX21,
TRAPPC8, SPESP1, DEPDC1, ULK4, CPS1, FXR1, FOXJ3, ZNF69, LASP1, TF, ARMC1, FBXL15, PODXL, DOLPP1, PATL1, AMER3, HS3ST5, DDB1, BIRC3, TEX52, DHX30, PEX10, STK11, TENM4, LRP11,
THSD4, BIRC6, ABCC12, UQCC6, MOB1B, MCM4, GMNN, ZNF616, ZNF782, ZNF287, PIAS1, GRHPR, SHH, ARG2, POLR3C, UBE2D1, SLC35E2B, CSPP1, BAG2, PCSK6, ETFA, CTDNEP1, MRPS16, TBC1D7, SLC16A5,
PKMYT1, NDUFB1, WWOX, HNMT, HSPB7, GYS1, PEA15, DCAF11, NBPF15, HOMER1, ZNF670-ZNF695, ZNF322, POM121L2, LMNTD2, R3HDM1, NUP155, LRMDA, BAHCC1, PLAC1, NPM1, ZNF224, ACTR1A, ZMIZ1, PDE11A, FLVCR2,
CLTC, HEXIM2, HMGN3, BTG1, ZNF433, DNAJC18, PPP1R13L, KIF19, RFX7, DDAH1, FAM107B, RAVER2, HINFP, GCLC, PSENEN, PRDM9, EARS2, KCNC2, ASS1, MAU2, LACTB2, CCDC82, DPPA2, RAB27A, COXFA4,
INTS14, TRIM11, IL4I1, GATAD1, SBK3, SHLD1, ACOT1, CRIP2, AADAT, TTC29, TOMM40L, CACNA2D2, PINLYP, SMIM5, LAMTOR4, SIPA1L1, FAAH2, FBXO42, ZFP1, SIM1, ENTREP3, LRFN4, LRRN2, GLIS2, LMBR1,
FLNC, SERTAD2, KATNBL1, TRIM69, PLD5, TTC28, TBC1D13, MMP16, PRR25, ERN2, ATP6V0C, ARL15, CEP135, TMEM250, GLRB, ARIH2OS, BHLHE40, RBM19, ERI1, UQCRH, ZNF793, SCIN, RAB4A, ALDH18A1, BCKDHA,
CLNS1A, SLC25A43, LOC730098, ASB16, PRR12, TAPBP, ZSCAN20, RANBP10, EXT1, APOE, IFTAP, YWHAG, ATP6V1E1, CFLAR, PPP3R1, IQGAP2, GDF9, ZNRF1, AASS, CCN3, MMD, RPS29, PREP, PTBP1, CD40,
PI4KB, SLC4A4, SLC41A1, SLC25A14, SLC35E4, COMMD3-BMI1, NRCAM, GRM7, PTPN11, RPUSD1, BCL2L13, AP3S2, NUP43, MRPL42, YWHAE, MICOS10-NBL1, DZIP1, OPTN, AGO2, BBS10, ABAT, C2orf68, BRCA1, THRB, MTOR,
WDR5, JUND, NR2F6, HEATR1, FAM229B, UXT, ZC3H15, TGFBR1, SAFB2, ATF2, GPR137, FIGNL1, SEC13, MRC2, ALOX12B, FOXA3, TXLNB, GEMIN5, GJB2, SEZ6L2, RASD1, UBTD1, APOOL, FAM187B, PAIP2B,
TRMT1, EEF1G, MTHFR, ST18, DAO, NDUFB8, RSPO3, ACP1, ELAVL2, RBM38, NEU1, ACAP2, RUMY1, PGGT1B, STAMBP, BDP1, SLC29A1, BRK1, SKA2, ZNF431, POLE, SLC44A2, MYPOP, WSCD1, ELP3,
MAVS, ALS2CL, TNPO2, ATG4C, DNPH1, TMEM86A, TOMM20L, IFITM3, LRRC8A, TLCD3B, HNRNPL, SOX12, GPSM3, CHCHD2, RPL15, ARHGAP18, DDX47, TXN2, YTHDF3, LRRC15, ZNF671, TM4SF5, CPSF1, OVOL2, COX10,
ARF3, ARRDC3, DNAL4, SLITRK3, MVB12A, POLD2, UBXN1, RANBP1, VPS28, CCDC24, MTERF1, SNX2, LMF2, RDH5, CCDC194, HAUS7, KPNA7, UBLCP1, QNG1, FAM133A, PLPP6, NCOR2, CECR2, SIRT6, BLOC1S3,
RGS12, CPNE7, MAD1L1, CSRP2, EHMT1, BAG5, USP45, SIMC1, TK2, CHPF2, MCTP2, LRRN4, HIPK2, RNF145, FANCM, MINDY2, TNXB, RWDD2B, TBC1D5, ENTPD2, SLC26A6, LRP5L, VAMP1, DCAF4, DAP,
BLTP1, PEAR1, GRK1, NT5M, ARMC6, RPS27L, MOSMO, NXPH4, WDR70, PLEKHM1, ZNF488, BRD10, XRCC4, EVA1C, MIS18A, FJX1, SNX1, VPS54, IKBKG, RPL18, APBA2, ZNF550, TAOK3, RPL30, MEGF9,
TRAV17, PLEKHM2, NDUFV2, DHX57, ITGA10, NKAIN4, ACYP1, STAT6, TNIK, DRC2, ADPRHL1, PPM1L, LRRC14, E2F7, ABHD13, H2AJ, RAC1, TAF9B, TMEM258, MRPL3, CALR3, CMAS, UBQLN2, MRPL27, C7orf25,
ARID2, SLC41A2, CLSTN1, CNOT4, SIPA1, CDK2, SIVA1, SETD9, NXT1, MTO1, NDUFB5, CIDEB, RNPC3, MRPL17, PYGL, LYSET, ZBTB40, LRRD1, ACTR3C, USH1C, AGMAT, CCDC159, PAXIP1, SAMD15, PPP1R26,
NUDT7, NME4, MINK1, CDKN1C, PTAR1, APOLD1, UNC50, SSTR5, CATSPERZ, PGM1, HOXC8, ZNF688, WDR18, UTP6, RAB9B, LRP2BP, MARF1, NBN, ABHD17A, GCN1, CAPN5, LARP4, SNRPC, LRWD1, MAPK10,
MRPL16, SCAF8, ELOF1, PSPH, C3orf38, DHRS4, ITGA4, MPHOSPH10, TBC1D14, KDM3B, LCOR, ZNF879, HDAC8, ASCL2, NMI, CTU1, NAB2, COASY, CISH, LDLRAD4, TRPC4AP, EIF3H, SLC25A46, PAX8, CCDC148,
MYOF, GHITM, TCF25, SFXN4, SNX8, USP33, ZNF438, CCNB1, GPAT3, BRMS1, KANK1, MED6, PPP5C, ETAA1, ICA1L, SLC35B2, MT-CO2, TADA3, IL12A, TESK2, C3orf18, ZNF518B, GLI2, NASP, FASTKD5,
REPIN1, ATP13A1, ZNF365, TCEA2, LUC7L2, DOCK9, LRRC58, NDFIP1, COA5, TRAJ43, CAMTA1, TTC27, SSTR2, ZNF682, SNX33, ZC3H12D, CDK11A, DPH3, RBM34, CHCHD6, PHKA1, WBP11, C11orf96, OSGIN1, NQO1,
RBM39, GIT2, COPS7A, LRATD2, C17orf75, ZNF284, DYNLT2, GTF2F2, RPAP3, DNMT3B, POLR1D, CTNNA3, FAM227A, HADHA, GABARAP, WNT5B, NOP14, CDKAL1, TPMT, SNX13, RGS11, OXLD1, LCMT2, C20orf141, GPR35,
PES1, OSTC, ZBED3, CPNE2, UACA, CT62, USP21, MLPH, PALM, PDCD11, RNASEL, WIF1, STRIP1, ARL5A, BLOC1S1, FAM110D, TCEA1, THAP1, AIMP1, KRABD4, NECAB3, IL5RA, CDKN1B, GNS, SLC39A7,
ITFG1, CAPZB, PLEKHG6, KLC1, TMPRSS2, STX17, GALR3, HLA-A, PCMT1, MED13L, TEAD2, SLC14A1, ZNF521, KLHL27, GSTO1, PAX2, CACNB3, NANS, WDFY2, FOSL1, SHF, ABHD18, HHIP, NCKAP1L, CACNA1G,
ZNF302, TMC3, CFAP45, MRPL50, EPS8L1, CXCR3, PRKACB, RETREG1, KDM2A, NRDC, GGH, SMARCB1, ZRANB2, ZNF865, UBE2H, MTNAP1, DDOST, GGACT, ZNF331, MOXD1, NTPCR, CHRNA5, SYT11, BRD4, CEP76,
SEPHS1, NRXN2, TAPT1, TCAIM, WFS1, IGSF3, ELK3, FEV, SLC39A11, MED21, YY1AP1, ALDH5A1, TEFM, KATNB1, SORL1, SLC12A8, P4HA2, ZIC5, ATAD5, MTLN, CPLANE1, SELENOP, SKOR2, LAPTM5, METTL8,
HSPA1A, HPDL, PENK, RPAIN, E2F6, TMCO6, OR51E1, GPR78, FAM169A, DAPP1, LIPG, SNX6, TBC1D16, HLA-B, CTSW, BIRC5, SMC1A, YBX3, ITPKA, CD63, PLEKHG5, BEND7, IL2, WNT4, MXD4,
SARAF, SNX25, C12orf43, PTAFR, CDADC1, KIF20A, TBX20, TBK1, TPO, NEK3, KMT2E, TNRC6C, SLC16A2, YME1L1, HARBI1, HASPIN, EGLN3, TMEM43, C17orf67, IQCH, MRPS7, POC1B-GALNT4, SLC35A1, RPL19, PIP5K1C,
CYTH2, TTC7A, ARL2BP, CEP120, DRAXIN, DTL, HOXD12, SPSB1, ANKRD23, GHDC, KLHL40, CYB5R1, CLUH, RPLP0, SZRD1, GRAMD1C, ABT1, RHBDL3, TPD52L2, EPHX4, DLL1, ACSL4, MFSD1, ZNF554, ABCA7,
EMILIN2, SCPEP1, FEZF2, PRMT5, TRAJ21, KLHDC8B, TLCD4-RWDD3, ANKRD11, PCDH15, GRK5, PDCD4, BIVM-ERCC5, SDCBP, EXOSC8, ZBTB18, MPG, FBXO16, CFAP65, SGO1, TRIM23, FAM110C, FBXO3, GPATCH4, ZNHIT2, ZNF77,
ATP5ME, STEEP1, ERCC8, FOXK2, NUDT19, FAM124A, TNFRSF18, WNT3A, DRD4, KITLG, KAT14, OXTR, THNSL1, CIAO3, ZFYVE1, TOP1MT, PSMA5, TAB3, CD48, TPGS1, FOXJ1, ANXA2, B2M, ZNF239, ADGRB1,
SMS, MYLIP, LEPROT, CLDN7, JMJD7, CBX3, CPEB3, SLC38A4, ANKRD2, THRAP3, ATP5F1A, RMI2, DUSP23, CTNND2, ISCA2, PBK, H3C15, WAPL, BCAR3, TDRKH, DDX25, AIFM2, CAPN1, PALD1, OGA,
GDAP2, CARMIL2, EMC6, TRAPPC9, NDUFS2, ATP2A2, FAM53A, CITED1, VWA2, CCDC15, ARL4A, FGD6, USHBP1, UBE3A, DBP, ZNF341, INTS6L, BACE1, KMT5C, EMP2, DALRD3, SMIM8, RORC, LCA5, RAD23B,
LRP6, HEXD, MCU, PLCH1, TP53, SERTM1, STARD4, TSSK6, ZC3H6, KRTAP5-5, CCDC77, KNL1, WDR93, RFX1, STK36, SP110, TRAV40, OR51Q1, SPATA22, SYNGR4, SERINC1, ING1, UNC13D, PIP4K2C, GFRA2,
PTPRJ, DCP1B, CRAMP1, RXFP4, SEMA6B, DACT3, ACBD6, ATXN2L, NAA30, IL18RAP, OTUD7A, S100A1, DUSP11, ZFP30, NUBP2, KCNH3, PPP1R14A, TSNAX-DISC1, POLE3, SPCS2, POC1B, PHF7, COQ8A, CETP, IKZF2,
CRYBG1, ANKUB1, TM9SF2, DLK2, HPGD, VSTM2L, UBAP2L, LMTK2, SLC4A11, PPIH, PFKL, ARHGAP12, MYO1B, ECEL1, RBL2, MNS1, ZNF79, MTHFS, OXCT1, PPY, NEK10, SEC31A, CDHR5, LAP3, PALM2AKAP2,
CAPN2, SENP8, DOP1B, ADRA1A, CBLN1, KCNH8, CRBN, CSRP1, LRRC8E, SEMA3F, PTP4A2, ATG9A, ANKS6, TSTD2, SPINK2, PPP2CA, AMMECR1, NPAT, NHLRC3, ZNF268, SAXO2, TIPE2, PHLPP2, EPAS1, KIZ,
LEF1, ALDH1L1, OR8S1, SEPSECS, GLI4, ANXA7, ATXN7L3B, MAPK14, CACNA1B, RAB11FIP1, TNFSF12, CORO2B, DISP1, PPP1R1A, HAS3, AKAP5, ZNF362, PLS3, ZMYM2, ACKR5, FANCE, SLC22A17, EP400, UBA7, ENOPH1,
CCNT2, USP47, YY1, SLC24A4, KIF21B, ZBTB21, REL, PAQR5, DIABLO, PIGBOS1, ZFP91-CNTF, RCSD1, FAM114A1, TRIM47, ZFTA, WWC2, UBAP1, CELF2, TRIAP1, SENP3, DTNB, TIMM10, RASL11B, GTF2H2C, S100P,
P2RX6, VPS13D, HABP4, NPRL2, SHC3, PHOSPHO2, RPS11, CNOT6, UBE2M, KLRG1, ZNF276, EYA3, CCDC7, EXOSC3, C17orf113, KDM8, AOAH, ADGRG2, SHISA5, NID2, SEMA4B, MAML2, POP4, SLC4A1AP, ARRDC1,
SLC10A7, SULT4A1, PARD6A, DCP1A, METRN, SYF2, CHMP1A, ARHGAP10, USP10, FNDC1, CIB2, AMDHD1, VAX2, PLS1, CCT8, CLN8, ZNF581, ZC3H3, HOXD13, DNAAF9, ABI2, DHX38, ZKSCAN3, MLX, DRAM2,
CACNA1E, ST6GALNAC3, COX15, RHOU, C2CD3, PRC1, ZNF300, CEP104, RPS17, PPP1R3D, MMP14, ABCC2, WNT11, HSD11B2, JUN, RRP36, TNFRSF14, SIRT4, HMGB1, STARD3, TRIM17, FBXO5, MORN2, NUDT2, CENPC,
ALDOC, DNAJC27, FBXL14, SCRT1, CCDC28A, HEXB, SEMA4F, TPM2, ING3, SNAPC2, AP1AR, RASAL2, SLC30A5, PIERCE1, RIBC2, SGMS2, ADRA1B, KLHL11, KRT19, PRSS22, EPHA4, CDK5, TRMT61B, C2orf92, ELOA,
PSEN1, QRSL1, RELB, GOLM2, NR0B2, DPYD, GSDMC, CDAN1, CD9, KRT16, DEPTOR, FBXO44, CYB5R4, PYGO2, CREG1, ANKRD53, SSR3, KIF18B, ATRAID, KLHL35, TMEM231, SFI1, RER1, PKD2L2, SCP2,
MAPKAP1, HOXD10, VAPA, NDUFV3, QSOX1, VSIR, TNKS2, CDC27, CAPG, NOTCH2NLA, SCARA5, CCDC149, KRABD5, MRPS25, TTLL9, PIGB, RBPMS, STARD5, CERS2, SPIN2B, EHMT2, ANKRD13C-DT, PLA2G3, SPOUT1, EDN1,
LRTM1, SYTL3, NFKB2, ARID4B, ELN, VIPR1, LENG1, ZNF235, LEPR, NINJ1, MRPS18C, TNNT3, CALD1, YBEY, LSM5, SSU72, SVOPL, ARL1, SPMIP5, NMRAL1, TYW5, FRAT2, MFN1, RAB42, POGLUT1,
PIP5KL1, DENND11, LYRM9, COX8A, CKS1B, ARL6, ZNF28, GPR27, FAM78A, PIK3CB, EFNB2, SERTAD3, HIGD2A, CFAP119, ZNF320, EID3, ZSWIM9, TP53RK, ISG15, PLXNB1, NUP188, TMTC3, SCAPER, CCDC137, ISL2,
DUSP14, C14orf93, CYTH1, ORMDL3, C1GALT1C1L, PC, TSEN54, C5AR2, C1orf56, UBE2Q2, BPNT2, RRAGB, TIFA
